Organism: Homo sapiens
Source: Enrichr library ARCHS4 Cell-lines
Set type: genes most highly and specifically expressed in a cell line or tissue across uniformly processed public RNA-seq samples
Resource: http://amp.pharm.mssm.edu/archs4

Genes (2395):
AADACP1, AAMDC, AAMP, AAR2, AARD, ABCA4, ABCG4, ACER3, ACOT1, ACOT4, ACOT6, ACP7, ACSF2, ACSL1, ACSS1, ACSS3, ACTBL2, ACTBP1, ACTBP6, ACTBP7, ACTBP9, ACTG1P19, ACTG1P21, ACTG1P23, ACTL10,
ACTN4, ACTN4P1, ACTR1A, ADAM15, ADAM21, ADAM21P1, ADAMTS15, ADAMTS5, ADAMTS8, ADCY5, ADGRF1, ADGRF5P2, ADGRG1, ADGRL2, ADGRL3, ADH5P2, ADH7, ADORA1, ADRA1B, ADRA2A, AFAP1L2, AFG3L2P1, AGR2, AGR3, AHCYP4,
AK8, AKR1B10, AKR1B10P1, AKR1B1P2, AKR1B1P4, AKR1B1P7, AKT2, ALDH1A1, ALDH3B1, ALDH3B2, ALDOAP1, ALG1L7P, ALG1L8P, ALG3, ALG8, ALK, ALKBH7, ALPL, AMOT, AMOTL2, AMY1A, AMY1B, ANGPT4, ANGPTL1, ANGPTL2,
ANKRD2, ANKRD22, ANKRD33B, ANKRD34B, ANO2, ANOS1, ANP32AP1, ANP32BP3, ANP32CP, ANPEP, ANXA2P1, ANXA2P3, ANXA9, AP1M2, APBA1, APBB1, APMAP, APOE, AQP2, AQP4, AQP5, ARHGAP29, ARHGAP31, ARHGDIB, ARHGEF16,
ARHGEF17, ARHGEF19, ARHGEF37, ARHGEF5, ARL4D, ARMC10P1, ARMCX7P, ARPC1B, ARPC3P5, ARSH, ASAH1, ASB12, ASB2, ASB5, ASCL2, ASIC1, ASIP, ASS1, ASS1P1, ASS1P10, ASS1P11, ASS1P4, ASS1P5, ASS1P6, ASS1P7,
ASS1P9, ATF4P4, ATG101, ATOH7, ATP12A, ATP1A1, ATP2B2, ATP2C2, ATP5F1AP2, ATP5F1BP1, ATP5F1CP1, ATP5F1EP2, ATP5MC2, ATP5PBP6, ATP5PDP2, ATP6V0D1, ATP6V0D2, ATP6V1B1, ATP6V1G2, ATRNL1, AUTS2, AVPR1B, B3GALNT1, B3GALT4, B3GNT3,
B3GNT7, B3GNT9, B4GALNT3, B4GALT5, BAG1, BANK1, BBOX1, BCAM, BCAP31P2, BCHE, BCL2L10, BCL6, BCRP2, BCRP3, BDH1, BDH2P1, BEAN1, BEX2, BEX4, BHLHE41, BICDL2, BLNK, BMAL1, BMF, BMP7,
BMS1P15, BNC2, BOC, BPIFA1, BPIFA2, BPIFB1, BPIFB4, BRINP1, BSPRY, BTC, BTF3P10, BTF3P11, BTF3P13, BTF3P15, BTF3P2, BTF3P5, BTF3P7, BTF3P8, C1orf116, C1QTNF2, C1QTNF4, C2CD4D, C3, C6, CA11,
CA2, CACFD1, CACNA2D3, CACNG1, CACNG4, CADM2, CALM2P4, CAMP, CAMTA1, CAPN1, CAPN13, CAPN14, CAPN5, CAPN6, CAPN9, CAPNS1, CAPSL, CARD16, CASP1, CASTOR1, CATSPERT, CBLC, CCDC106, CCDC146, CCDC160,
CCDC177, CCDC178, CCDC184, CCDC185, CCDC22, CCDC3, CCDC87, CCK, CCL17, CCL28, CCM2L, CCN1, CCN2, CCN3, CCNA1, CCNE1, CCNHP1, CCNJL, CCNP, CCR1, CCR8, CCT5P2, CD14, CD164L2, CD200,
CD24, CD24P4, CD47, CD74, CD82, CD9, CDC20P1, CDC37L1, CDC42EP5, CDC50B, CDH1, CDH18, CDH3, CDH6, CDKL4, CDKN2A, CDKN2B, CDS1, CDSN, CEBPD, CEND1, CENPVL1, CENPVL3, CERS4, CES4A,
CFAP91, CFL1P2, CFL1P4, CFL1P7, CGN, CH25H, CHCHD10, CHCHD2P6, CHGA, CHI3L1, CHMP1B, CHODL, CHRDL1, CHRM3, CHRNA1, CHRNA9, CHST1, CHST15, CHST2, CHST4, CHTF8P1, CIAO2B, CIART, CIB4, CILP,
CILP2, CIMAP2, CKMT1A, CKMT1B, CLC, CLCNKA, CLCNKB, CLDN10, CLDN16, CLDN22, CLDN24, CLDN3, CLDN4, CLDN6, CLDN7, CLDN9, CLGN, CLIC5, CLIP3, CLNS1A, CLNS1AP1, CLPSL1, CLPSL2, CLSTN2, CLTA,
CLU, CMTM6, CMTM7, CMTM8, CNFN, CNKSR2, CNN2P1, CNN2P12, CNN2P4, CNOT3, CNOT7P1, CNOT7P2, COL18A1, COL21A1, COL23A1, COL25A1, COL26A1, COL9A2, COX14, COX16, COX17, COX5B, COX6A1P3, COX6B1, COX7B2,
CP, CPA2, CPA6, CPAMD8, CPD, CPM, CPNE4, CPSF1P1, CPT1C, CPT2, CPTP, CPXM2, CRABP1, CRABP2, CRACDL, CRB3, CRHR1, CRIP2, CRIPTOP7, CRISPLD1, CRNN, CRYAB, CSNK1A1L, CSPG5, CSRNP1,
CSRNP3, CTAGE11P, CTNNA1P1, CTSF, CTSLP6, CTSO, CTSV, CTTNBP2, CTXN1, CTXN3, CUEDC2, CX3CL1, CXCL1, CXCL10, CXCL17, CXCL2, CXCL3, CXCL6, CXCL8, CXCR2P1, CXCR5, CYCSP39, CYCSP45, CYP1A1, CYP39A1,
CYP4B1, CYP4X1, CYP4Z1, CYRIA, CYS1, DAAM2, DACH1, DACT2, DAPL1, DAPP1, DBP, DCAF8L1, DCD, DCDC2, DCLK2, DDIT4L, DDR1, DDX18P6, DDX50P2, DENND1C, DENND2A, DENND2B, DEPTOR, DHCR24, DHDH,
DHRS9, DIRAS2, DKK2, DKK3, DLL3, DLX3, DLX4, DLX5, DLX6, DMBT1, DMKN, DMRT1, DMRT2, DMRT3, DMRTA1, DNAAF2, DNAI7, DNAJA1P1, DNAJA1P2, DNAJA1P3, DNAL4, DNM3, DOC2B, DOK5, DPM3,
DPP3P1, DPPA3P2, DRC1, DRC10, DRC11, DRC7, DRD2, DSC1, DSCR4, DSCR8, DTX1, DTX3, DTX3L, DTX4, DUSP15, DUSP23, DUSP6, DUSP8P1, DUX4L51, DYRK1B, EBF3, ECH1, ECHDC1, EDN1, EEF1A1P1,
EEF1A1P14, EEF1A1P17, EEF1A1P2, EEF1A1P26, EEF1A1P28, EEF1A1P34, EEF1A1P36, EEF1A1P42, EEF1B2P4, EEF1GP1, EEF1GP2, EEF1GP3, EEF1GP4, EEF1GP5, EEF1GP8, EFHC2, EFHD1, EFNA4, EFNB3, EGFL6, EGR1, EGR2, EGR3, EHD3, EHF,
EID2, EID2B, EIF2B2, EIF2S2P2, EIF2S2P4, EIF3FP3, EIF3IP1, EIF3K, EIF3KP1, EIF3KP2, EIF3KP3, EIF4A1P1, EIF4A1P2, EIF4A1P4, EIF4A2P1, EIF4A2P3, EIF4A2P4, EIF4BP2, EIF4BP7, EIF4E1B, EIF4EP2, EIF4EP3, ELF3, ELOVL3, EMID1,
EMSY, EMX2, ENDOU, ENPEP, ENPP3, ENPP4, ENPP5, ENTPD2, ENTPD3, ENTPD8, ENTREP1, ENTREP3, EPCAM, EPHA1, EPHA3, EPHB3, EPHB6, EPHX1, EPHX4, EPN3, EPS8L1, EPSTI1, ERBB4, ERC2, ERG,
ERG28, ERGIC3, ERICH5, ERP27, ERP29P1, ESPN, ESRP1, ESRRA, ESRRG, ETV2, EVA1A, EVA1C, EXOSC3P1, EYA2, EYA4, EZR, F8A1, F8A3, FAAH2, FAAHP1, FABP6, FAHD1, FAIM2, FAM107A, FAM124A,
FAM131C, FAM162A, FAM171A2, FAM174B, FAM181A, FAM20A, FAM218A, FAM3C, FAM3D, FAM43A, FAM50B, FAM81B, FAM89B, FANCD2P2, FAT2, FAUP1, FBL, FBLN5, FBN3, FBXL15, FBXO2, FBXO32, FDPSP1, FGF18, FGF9,
FGFBP1, FGFR2, FHDC1, FIGLA, FILIP1, FJX1, FKBP4P7, FLAD1, FLG, FLT3, FMO6P, FNDC10, FNDC11, FOLR1, FOLR2, FOLR3, FOS, FOSB, FOXA2, FOXB1, FOXD1, FOXD3, FOXG1, FOXI3, FOXL2,
FOXO6, FOXQ1, FOXR2, FRAT1, FRMD5, FST, FTH1, FTH1P10, FTH1P11, FTH1P12, FTH1P16, FTH1P20, FTH1P21, FTH1P22, FTH1P23, FTH1P3, FTH1P4, FTH1P5, FTH1P7, FTH1P8, FTMT, FUNDC2P2, FUT3, FUZ, FXYD6,
FZD2, FZD7, FZD8, GABRB2, GADD45G, GAGE12F, GAGE12G, GAGE2A, GALNT14, GALNT17, GALNT3, GALR2, GAPDHP1, GAPDHP15, GAPDHP19, GAPDHP2, GAPDHP21, GAPDHP23, GAPDHP25, GAPDHP27, GAPDHP28, GAPDHP29, GAPDHP31, GAPDHP32, GAPDHP37,
GAPDHP38, GAPDHP40, GAPDHP44, GAPDHP46, GAPDHP58, GAPDHP63, GAPDHP64, GAPDHP65, GAPDHP66, GAPDHP67, GAPDHP68, GAPDHP69, GAPDHP70, GAPDHP73, GAPDHP74, GAPDHP76, GAS1, GAS2L2, GBP1, GBP3, GCK, GCNT3, GDA, GDF1, GDPD2,
GDPD5, GFRA3, GFY, GGN, GGTA1P, GJA5, GJB2, GJB6, GLDC, GLDCP1, GLIS3, GLRXP3, GMPSP1, GNAS, GNG2, GNPDA1, GOLT1A, GOT2P2, GOT2P3, GPC4, GPD1L, GPNMB, GPR137B, GPR143, GPR150,
GPR156, GPR157, GPR161, GPR162, GPR173, GPR26, GPR39, GPRC5B, GPRC5C, GPS2P1, GPX1P2, GPX3, GRAMD2A, GRAMD2B, GRHL2, GRHL3, GRIA4, GRID2, GRIN2A, GRIN2B, GRK6P1, GRM1, GRM5, GRN, GSC,
GSDMC, GSTA1, GSTA2, GSTA9P, GSTT1, GTF2A1L, GUCA2B, GUCY1A1, GUCY1B1, GYG1P1, GYG1P3, H2AB2, H2AZP3, H3P12, H3P36, H3P44, H3P6, HAPLN3, HAPLN4, HCK, HCN4, HDAC7, HDAC9, HEG1, HEXIM1,
HEY2, HEYL, HGD, HID1, HIGD1A, HIPK4, HKDC1, HLA-DMA, HLA-DMB, HLA-DRA, HLA-DRB1, HLA-DRB3, HLA-DRB4, HLA-E, HM13, HMGA1P8, HMGB1P1, HMGB1P29, HMGB3P6, HMGCLL1, HMGN2P40, HNRNPA1P13, HNRNPA1P15, HNRNPA1P20, HNRNPA1P21,
HNRNPA1P25, HNRNPA1P26, HNRNPA1P27, HNRNPA1P32, HNRNPA1P36, HNRNPA1P38, HNRNPA1P39, HNRNPA1P47, HNRNPA1P55, HNRNPA1P56, HNRNPA1P60, HNRNPA1P67, HNRNPA1P69, HNRNPA3P8, HNRNPCL2, HNRNPCP3, HNRNPKP3, HNRNPUP1, HOMER2, HOMER3, HORMAD1, HORMAD2, HOXA2, HOXA4, HOXA5,
HOXA7, HOXB2, HOXD3, HS3ST4, HS3ST6, HS6ST1, HS6ST1P1, HSBP1P2, HSD11B1L, HSD17B10, HSD17B14, HSFX1, HSFX2, HSP90AA2P, HSP90AA4P, HSP90AA5P, HSP90AA6P, HSP90B3P, HSPA8P16, HSPA8P5, HSPA8P9, HSPA9P1, HSPB1, HSPB1P1, HSPB1P2,
HSPB2, HSPBAP1, HSPD1P5, HSPD1P7, HSPE1P7, HSPE1P8, HSPE1P9, HTR2C, HTR3A, HUNK, ID4, IDI2, IDO1, IER2, IER5L, IFI27, IFI27L2, IFI44, IFI44L, IFITM2, IFITM8P, IFITM9P, IFNA13, IFNE, IFNL1,
IFNWP19, IFNWP2, IFT43, IFT57, IGBP1P3, IGFALS, IGFBP3, IGSF10, IGSF9, IL17C, IL18R1, IL1R1, IL1R2, IL1RAPL2, IL20RA, IL22RA1, IL22RA2, IL36RN, IL4I1, ILDR1, IMPA2, INA, INAVA, INHBB, INO80B-WBP1,
INTS4, IPO8P1, IRF2BPL, IRF6, IRF8, ISL1, ITGA9, ITGB8, IVNS1ABP, JDP2, JSRP1, JUN, JUNB, KAAG1, KANK4, KASH5, KAZN, KCNE2, KCNH3, KCNIP1, KCNIP3, KCNJ12, KCNJ5, KCNK13, KCNK15,
KCNK2, KCNK3, KCNN1, KCNQ3, KCNS1, KCTD1, KCTD11, KCTD21, KDF1, KDM5C, KDR, KHSRPP1, KIAA0040, KIAA1671, KIF26B, KISS1, KLF14, KLF5, KLHDC8A, KLHDC8B, KLHDC9, KLHL14, KLHL35, KLK10, KLK13,
KLK14, KLK5, KLK6, KLK7, KLK8, KLK9, KLRF1, KLRG2, KPNA1, KRABD1, KRT15, KRT18, KRT18P1, KRT18P10, KRT18P11, KRT18P12, KRT18P13, KRT18P14, KRT18P15, KRT18P16, KRT18P17, KRT18P18, KRT18P19, KRT18P2, KRT18P20,
KRT18P21, KRT18P22, KRT18P23, KRT18P24, KRT18P25, KRT18P26, KRT18P27, KRT18P28, KRT18P29, KRT18P3, KRT18P32, KRT18P33, KRT18P34, KRT18P35, KRT18P36, KRT18P37, KRT18P38, KRT18P39, KRT18P40, KRT18P41, KRT18P42, KRT18P43, KRT18P44, KRT18P45, KRT18P46,
KRT18P47, KRT18P48, KRT18P49, KRT18P50, KRT18P51, KRT18P52, KRT18P54, KRT18P55, KRT18P56, KRT18P57, KRT18P58, KRT18P6, KRT18P60, KRT18P61, KRT18P62, KRT18P63, KRT18P64, KRT18P65, KRT18P66, KRT18P67, KRT18P68, KRT18P7, KRT18P8, KRT18P9, KRT19,
KRT19P1, KRT19P2, KRT19P3, KRT23, KRT27, KRT3, KRT31, KRT33A, KRT38, KRT4, KRT5, KRT6A, KRT6B, KRT7, KRT71, KRT74, KRT76, KRT78, KRT8, KRT80, KRT82, KRT83, KRT84, KRT89P, KRT8P1,
KRT8P10, KRT8P11, KRT8P13, KRT8P14, KRT8P15, KRT8P17, KRT8P18, KRT8P19, KRT8P2, KRT8P20, KRT8P21, KRT8P22, KRT8P23, KRT8P24, KRT8P25, KRT8P26, KRT8P28, KRT8P3, KRT8P30, KRT8P31, KRT8P32, KRT8P33, KRT8P34, KRT8P35, KRT8P36,
KRT8P37, KRT8P38, KRT8P4, KRT8P40, KRT8P41, KRT8P42, KRT8P43, KRT8P44, KRT8P45, KRT8P46, KRT8P47, KRT8P48, KRT8P49, KRT8P5, KRT8P50, KRT8P51, KRT8P6, KRT8P7, KRT8P8, KRT8P9, KRTAP2-3, KRTCAP2, LAD1, LAMA3, LAMC2,
LAMTOR1, LAMTOR2, LAMTOR4, LAPTM4BP1, LARGE2, LBH, LCN1, LCN10, LCN2, LDB2, LDHAP1, LDHAP3, LDHAP5, LDHAP7, LDHBP2, LDLRAD1, LDOC1, LEMD1, LENG1, LENG9, LGALS14, LGALS3, LGALS3BP, LGALS9, LGI2,
LGI3, LGMNP1, LGR5, LHCGR, LHFPL1, LHFPL7, LHPP, LHX1, LILRA4, LILRB2, LINGO1, LINGO2, LINGO4, LIPG, LIX1, LMCD1, LMO1, LMO3, LMTK3, LMX1A, LOC102723475, LOC102724560, LOXL1, LPAR3, LPCAT2BP,
LRFN1, LRFN3, LRIG1, LRMDA, LRRC10B, LRRC24, LRRC26, LRRC32, LRRN1, LRRN2, LRRTM1, LSM14A, LSR, LTBP2, LTC4S, LTF, LY75, LY75-CD302, LYARP1, LYPD1, LYPD6B, LYSET, LZTS2, MACC1, MAFB,
MAFIP, MAGEB6, MAGEB6B, MAGEC3, MAGED4B, MAL, MAL2, MALL, MAMLD1, MANBAL, MANSC1, MAP1LC3A, MAP1LC3C, MAP3K10, MAP4K1, MAP6, MARCHF3, MARCHF9, MARVELD3, MBIP, MBOAT7, MBP, MC4R, MDK, MED29,
MEGF10, MEIS1, MEIS3P1, MEIS3P2, MEOX1, MEST, MESTP1, METTL24, MEX3A, MFAP2, MFSD2A, MFSD6L, MGAT3, MGAT5B, MGMT, MGST1, MISP, MIX23P1, MIX23P2, MKRN1, MKRN2OS, MKRN4P, MKX, MLF1, MLIP,
MLNR, MMD, MMP10, MMP15, MMP23A, MMP7, MMP9, MN1, MOAP1, MORN5, MPP2, MRGPRX3, MRPL3P1, MRPL42P4, MRPL43, MRPS12, MRPS21P6, MRPS34, MRPS36P1, MRPS6, MS4A4E, MSLN, MSLNL, MT1B, MT1F,
MT1HL1, MT1M, MT1X, MT3, MTCO1P15, MTCO1P53, MTND2P38, MTND4P35, MTX1LP, MUC1, MUC15, MUC16, MUC20, MUC7, MX1, MXRA5, MYBPH, MYCL, MYCN, MYG1, MYH14, MYL12BP1, MYL12BP2, MYL12BP3, MYL6P3,
MYO5BP2, MYO7A, NACA2, NACA3P, NACAP2, NACAP7, NANOS1, NAT1, NAT16, NAT2, NATD1, NBDY, NCAM1, NCAPGP2, NCCRP1, NCOR1P1, NCS1, NDP, NDUFA2, NDUFA3, NDUFB10, NDUFB10P1, NDUFB4P11, NDUFB5, NDUFB6,
NDUFB9P2, NDUFC2, NDUFS2, NECTIN3, NECTIN4, NEDD8, NEDD8-MDP1, NEFH, NEFHP1, NEK11, NEK2P4, NEUROG2, NFASC, NFATC4, NFIB, NFKBIA, NFKBIB, NHERF2, NHLRC1, NHSL3, NID2, NIPSNAP1, NKD2, NKX1-2, NKX2-1,
NKX2-8, NKX6-1, NLGN4X, NMBR, NMD3P2, NME2P1, NME5, NMNAT2, NOC2LP2, NOG, NOP56P1, NOP56P3, NOTCH3, NOVA2, NOXO1, NPAS3, NPC2, NPHS2, NPM1P22, NPM1P32, NPM1P33, NPM1P38, NPM1P48, NPM1P6, NPM1P8,
NPR1, NPR3, NPTXR, NPW, NPY, NPY2R, NR1H2, NR2F6, NR4A1, NR4A2, NRAP, NRCAM, NRG2, NRN1, NRROS, NSUN7, NT5C3AP1, NTF3, NTHL1, NTN1, NTNG1, NTRK2, NUAK2, NUBP2, NUCKS1P1,
NUP210P1, NUS1P2, NUTF2P2, NUTM2A, NXPH3, NXPH4, NYNRIN, NYX, OAS1, OBP2A, OCIAD2, OGDHL, OLFM2, OLFM3, OLIG3, OPRK1, OR1F1, OR7E108P, OR7E116P, OR7E22P, OR7E29P, OR7E33P, OR7E36P, OR7E43P, OR8R1P,
OSBPL10, OTOF, OTOP1, OTOS, OTUB1, OTULINL, OVOL2, OXGR1, P2RY2, P2RY6, PA2G4P2, PAEP, PAF1, PAGE2, PAGE2B, PAK1, PAK4, PAK6, PALM, PARD6A, PARL, PARP1P1, PARP4P2, PARP9, PAX8,
PBXIP1, PCDH1, PCDH17, PCDH19, PCDH20, PCDH7, PCK1, PCP4L1, PCSK1N, PDCD1, PDE6G, PDE7A, PDE9A, PDGFB, PDK4, PDRG1, PDZK1IP1, PDZRN4, PEA15, PEDS1-UBE2V1, PELI1, PELI2, PES1P2, PEX6, PF4,
PFN1P9, PGAP2, PGBD3, PGC, PGDP1, PGK1P2, PGLYRP4, PGM2L1, PHB1P1, PHB1P20, PHB1P7, PHYHIPL, PI15, PI16, PI3, PIANP, PIGT, PIN1P1, PKM, PKMP1, PKMP2, PKMP4, PKMP5, PLA1A, PLAAT1,
PLAAT2, PLAAT4, PLB1, PLCD3, PLD3, PLEKHA3P1, PLEKHB1, PLEKHD1, PLEKHF1, PLEKHG1, PLEKHG2, PLEKHG6, PLEKHG7, PLEKHS1, PLGRKT, PLK2, PLPP2, PLPPR3, PLTP, PLXNB1, PM20D1, PNKD, PNMA3, PNMA6A, PNMA6B,
POLR2I, POP4, PPIAL4C, PPIAL4D, PPIAP14, PPIAP24, PPIAP28, PPIAP31, PPIAP33, PPIC, PPL, PPM1AP1, PPP1R14A, PPP1R14BP2, PPP1R14BP3, PPP1R16B, PPP1R1A, PPY2P, PRAMEF1, PRCD, PRDX5, PRELID1P1, PRELID1P4, PRELID3BP3, PRICKLE1,
PRIMA1, PRKX, PRLR, PROK1, PROM1, PRPF31, PRPF38AP1, PRR15, PRR15L, PRR16, PRR36, PRR5-ARHGAP8, PRR5L, PRRG2, PRRG4, PRRT3, PRRT4, PRRX2, PRSS1, PRSS12, PRSS2, PRSS22, PRSS23, PRSS57, PRSS8,
PRTN3, PRUNE1, PRX, PSAT1P1, PSENEN, PSKH2, PSMA6P1, PSMB10, PSMC1P2, PSMC1P4, PSMC1P8, PSMC4, PSMD8, PSMD8P1, PSME2P2, PTAFR, PTGER2, PTGES3P1, PTGR1, PTHLH, PTP4A1P1, PTPRD, PTPRJ, PTTG2, PUDPP2,
PUM3, PXDC1, PXDN, PXMP4, QPCT, QPRT, QSOX1, R3HDM2P2, RAB11FIP4, RAB13, RAB19, RAB1C, RAB25, RAB34, RAB3D, RAB41, RAB43, RAB6B, RAB7A, RAE1, RAI14, RAI2, RAMP2, RANP6, RAP1BP3,
RAPGEF3, RARG, RASA4DP, RASAL1, RASD1, RASD2, RASL10B, RASL12, RASSF10, RASSF9, RBAK-RBAKDN, RBBP8NL, RBM38, RBM42, RBM47, RBP2, RBP7, RBPMS2, RCAN1, RCAN2, REG4, REM1, REM2, RFPL2, RGCC,
RGL3, RGS20, RGS6, RGS7, RHCG, RHOBTB2, RHOD, RHOF, RHOV, RHPN2, RIBC1, RIMS1, RIMS4, RIN3, RIPK4, RLN1, RLN2, RNASE10, RND2, RNF130, RNF144B, RNF150, RNF175, RNF180, RNF181,
RNF183, RNF208, RNF2P1, RNF7P1, RNLS, ROM1, ROMO1, ROPN1, RORA, RORC, RPL10AP2, RPL10AP3, RPL10AP6, RPL10P1, RPL12P10, RPL12P12, RPL12P13, RPL12P19, RPL12P2, RPL12P27, RPL12P32, RPL13AP2, RPL13AP23, RPL13AP3, RPL13AP6,
RPL13P12, RPL13P2, RPL14P5, RPL15P1, RPL15P18, RPL15P2, RPL15P20, RPL17P11, RPL17P20, RPL17P43, RPL18AP16, RPL18P11, RPL19P11, RPL21P10, RPL21P111, RPL21P119, RPL21P12, RPL21P39, RPL21P40, RPL22P11, RPL22P18, RPL22P19, RPL23AP14, RPL23AP18, RPL23AP26,
RPL23AP31, RPL23AP37, RPL23AP38, RPL23AP41, RPL23AP43, RPL23AP48, RPL23AP52, RPL23AP57, RPL23AP59, RPL23AP65, RPL23AP73, RPL23AP75, RPL23AP8, RPL23AP91, RPL23AP96, RPL23AP97, RPL24P2, RPL24P7, RPL24P8, RPL27AP, RPL29P12, RPL29P2, RPL29P22, RPL29P3, RPL29P30,
RPL29P7, RPL30P3, RPL30P4, RPL30P7, RPL31P1, RPL31P12, RPL31P3, RPL31P41, RPL31P63, RPL34P1, RPL34P26, RPL34P27, RPL34P31, RPL34P33, RPL34P34, RPL35AP19, RPL35AP21, RPL35AP26, RPL35AP33, RPL36A-HNRNPH2, RPL36AP10, RPL36AP15, RPL36AP39, RPL36AP40, RPL36AP45,
RPL37AP1, RPL37P23, RPL37P3, RPL39P5, RPL3P10, RPL3P12, RPL3P2, RPL3P3, RPL3P5, RPL3P9, RPL4P2, RPL4P3, RPL5P10, RPL5P11, RPL5P17, RPL5P20, RPL5P22, RPL5P24, RPL5P25, RPL5P26, RPL5P27, RPL5P29, RPL5P3, RPL5P32, RPL5P34,
RPL5P35, RPL5P8, RPL6P2, RPL6P25, RPL6P30, RPL7AP14, RPL7AP25, RPL7AP33, RPL7AP4, RPL7AP58, RPL7AP66, RPL7AP71, RPL7AP73, RPL7AP8, RPL7L1P1, RPL7P13, RPL7P24, RPL7P38, RPL8P2, RPL9P18, RPL9P30, RPL9P31, RPL9P7, RPLP0P7, RPLP2P1,
RPS10P16, RPS10P2, RPS10P28, RPS10P3, RPS12P26, RPS15AP12, RPS15AP18, RPS15AP40, RPS16, RPS16P8, RPS17P1, RPS17P13, RPS18P12, RPS18P13, RPS19P1, RPS19P3, RPS2, RPS23P1, RPS23P9, RPS24P13, RPS24P6, RPS24P8, RPS27AP1, RPS27P14, RPS27P15,
RPS27P22, RPS27P25, RPS29, RPS2P1, RPS2P2, RPS2P24, RPS2P35, RPS2P39, RPS2P4, RPS2P44, RPS2P48, RPS2P5, RPS2P52, RPS2P55, RPS2P6, RPS2P7, RPS3, RPS3AP22, RPS3AP25, RPS3AP29, RPS3AP33, RPS3AP4, RPS3AP40, RPS3AP41, RPS3AP43,
RPS3AP44, RPS3AP47, RPS3AP49, RPS3AP50, RPS3P6, RPS3P7, RPS4XP1, RPS4XP11, RPS4XP13, RPS4XP14, RPS4XP18, RPS4XP2, RPS4XP20, RPS4XP21, RPS4XP22, RPS4XP4, RPS4XP7, RPS4XP9, RPS5P3, RPS6P16, RPS6P22, RPS6P7, RPS7P14, RPS7P15, RPS7P4,
RPS7P5, RPS7P8, RPS8P10, RPS9, RPSAP1, RPSAP11, RPSAP13, RPSAP14, RPSAP17, RPSAP18, RPSAP19, RPSAP2, RPSAP20, RPSAP21, RPSAP24, RPSAP25, RPSAP28, RPSAP29, RPSAP3, RPSAP31, RPSAP39, RPSAP4, RPSAP40, RPSAP45, RPSAP46,
RPSAP47, RPSAP49, RPSAP5, RPSAP54, RPSAP55, RPSAP57, RPSAP59, RPSAP61, RPSAP63, RPSAP66, RPSAP69, RPSAP7, RPSAP76, RPSAP8, RPSAP9, RRAGD, RS1, RSAD2, RSF1, RSPH1, RSPH6A, RTN3P1, RTN4RL1, RUNX3, RUVBL1,
RYR1, S100A1, S100A11P1, S100A12, S100A13, S100A2, S100A4, S100A5, S100A6, S100A8, S100A9, S1PR5, SAA1, SAA2, SAA2-SAA4, SAMD10, SAMD4B, SBK1, SBK3, SCAMP3, SCARA3, SCD5, SCEL, SCGB1C1, SCGB1D2,
SCGB2A1, SCN2B, SCN4B, SCNM1, SCNN1A, SCNN1B, SCNN1G, SCPEP1, SDF2, SDHAF1, SDSL, SELENBP1, SELENOV, SEMA3A, SEMA3F, SEMA4A, SEMA4G, SEMA5B, SEPTIN3, SERBP1P3, SERP2, SERPINA5, SERPINB7, SERPINH1, SERPINH1P1,
SERTAD1, SERTAD3, SERTM1, SETSIP, SF3B4, SFPQP1, SFRP1, SFRP2, SFTA3, SFTPD, SGCD, SGPL1, SH2B2, SHD, SHISA4, SHISA5, SHROOM3, SIAH3, SIM1, SIPA1L3, SIRT2, SLC12A5, SLC12A8, SLC13A2, SLC15A1,
SLC15A2, SLC16A14, SLC18A3, SLC24A3, SLC25A1, SLC25A1P1, SLC25A1P3, SLC25A44, SLC25A47P1, SLC25A5P1, SLC25A5P2, SLC25A5P3, SLC25A5P4, SLC25A5P5, SLC25A5P6, SLC25A5P7, SLC25A5P8, SLC25A6P2, SLC26A2, SLC26A7, SLC26A9, SLC27A3, SLC28A3, SLC2A12, SLC2A9,
SLC34A2, SLC35E4, SLC37A1, SLC38A8, SLC38A9, SLC39A2, SLC40A1, SLC45A1, SLC48A1, SLC49A4, SLC4A10, SLC4A11, SLC50A1, SLC61A1, SLC7A10, SLC7A8, SLC8A1, SLC8A2, SLC9A7P1, SLCO2A1, SLITRK1, SLITRK2, SLITRK5, SLPI, SMIM1,
SMIM10L2A, SMIM19, SMIM22, SMIM43, SMPDL3B, SNAPIN, SNCB, SNRPCP2, SNRPEP2, SNRPFP1, SNRPGP2, SNTA1, SOCS3, SOD3, SORCS1, SORCS2, SOSTDC1, SOWAHA, SOWAHB, SOWAHD, SOX11, SOX17, SOX2, SOX21, SOX3,
SOX30, SP3P, SP8, SPACA5, SPAG17, SPATA2, SPCS2P4, SPDEF, SPEF1, SPINT1, SPINT2, SPOCK1, SPOCK2, SPON1, SPPL2C, SPRY1, SPSB3, SPTLC3, SPX, SPZ1, SRD5A2, SRGAP3, SRL, SRMS, SSC4D,
SSC5D, SSPN, SSR2, SSU72P1, ST13P10, ST13P20, ST14, ST6GAL1, ST6GAL2, ST6GALNAC1, ST6GALNAC2, ST6GALNAC5, ST8SIA2, STEAP4, STIP1P3, STK24P1, STON1, STX19, STXBP6, SUCLA2P1, SUCLG2P2, SULT2B1, SUMO1P3, SUPT5H, SURF1,
SUSD2, SUSD4, SV2A, SVOPL, SYCE3, SYK, SYNDIG1L, SYNGR3, SYNGR4, SYT12, SYT5, TACR1, TAFA3, TAFA4, TBATA, TBCB, TBL3, TBPL2, TC2N, TCEAL3, TCEAL4, TCEAL5, TCEAL6, TCF15, TCF24,
TCF7L1, TCIM, TCN2, TCP10L, TCP11X2, TDO2, TDRD5, TEKT2, TEKT4, TENM3, TENT5B, TENT5C, TENT5D, TFAP2C, TFCP2L1, TFF3, TFPT, TGFB2, TGM5, TGM7, THAP12, THAP12P1, THAP12P2, THAP12P6, THAP12P7,
THAP8, THBS4, THEMIS2, THNSL2, THRSP, THSD7B, TIMCCP1, TIMM50, TJP3, TLDC2, TLE1P1, TLE2, TLE6, TLL2, TLR5, TLX3, TM7SF2, TMBIM6, TMC4, TMCC2, TMCC3, TMEM100, TMEM125, TMEM132A, TMEM139,
TMEM147, TMEM160, TMEM169, TMEM178A, TMEM179B, TMEM191A, TMEM202, TMEM208, TMEM221, TMEM223, TMEM238, TMEM255A, TMEM258, TMEM265, TMEM270, TMEM37, TMEM38A, TMEM59, TMEM61, TMEM63C, TMEM86A, TMIE, TMOD1, TMPRSS3, TMPRSS4,
TMT1B, TNC, TNF, TNFAIP2, TNFSF10, TNFSF11, TNFSF12, TNFSF12-TNFSF13, TNFSF13, TNNI3, TNNT1, TNRC18P3, TNS4, TOX, TPCN1, TPI1P1, TPI1P4, TPMTP1, TPRG1, TPRG1L, TPT1P1, TPT1P11, TPT1P2, TPT1P4, TPT1P5,
TPTE2P1, TRAF4, TRAM1L1, TRAPPC6A, TRBV12-5, TRBV13, TRBV5-4, TRBV6-5, TRHDE, TRIL, TRIM29, TRIM43, TRIM49, TRIM51BP, TRIM51JP, TRIM8, TRPC5OS, TRPC7, TRPM2, TSC22D1, TSC22D3, TSEN34, TSHR, TSHZ2, TSKU,
TSPAN1, TSPAN12, TSPAN15, TSPAN7, TSR2, TSTD1, TTC39C, TTC9, TTC9B, TTYH1, TUBA8, TUBAP1, TUBB4A, TUBB4AP1, TUBB4BP7, TUBBP6, TUSC2, TWF2, UBA52P3, UBA52P6, UBBP1, UBBP2, UBBP3, UBE2E2, UBE2H,
UBE2L6, UBE2NL, UBE2SP1, UBE2SP2, UBE2V1P2, UBL5, UBQLN4, UBQLN4P1, UBTD1, UCHL1, UCP1, UGDH, UGT1A6, UGT1A7, UGT2B7, UGT3A2, UGT8, ULK4, UMPS, UNC5C, UNC93B4, UPK1B, UPK3B, UQCRC1, URI1,
USF2, USP35, USP43, USP50, UTP3, UVRAG, VANGL2, VAPA, VAV1, VAV3, VEGFB, VGLL1, VIT, VPREB3, VPS72, VTCN1, VTI1BP1, VWA2, WBP11P1, WBP1L, WDR45BP1, WFDC2, WFDC3, WFDC6, WNT11,
WNT5A, WSCD2, WT1, XAGE3, XDH, XKR7, XKRX, XRCC6P3, XRCC6P5, XYLT2, YBX1P6, YBX2, YBX2P1, YIF1B, YWHABP2, YWHAZP3, ZBED2, ZBTB45P2, ZDHHC4P1, ZFP28, ZFP36, ZFP92, ZIC1, ZIC4, ZNF185,
ZNF287, ZNF331, ZNF420, ZNF467, ZNF503, ZNF524, ZNF585A, ZNF628, ZNF750, ZNF780A, ZNF780B, ZNF837, ZNF853, ZNF90, ZNRD2, ZSCAN18, ZSCAN31, ZSCAN5C, ZSWIM4, ZSWIM5P2

Gene set: OVCAR3
